# H3K36me3_H1 BMP4 Derived Mesendoderm Cultured Cells

Organism: Homo sapiens
Source: Harmonizome dataset Roadmap Epigenomics Histone Modification Site Profiles
Set type: histone modification site profile
Association: gene-histone modification site profile associations by modification of histone near gene in cell or tissue
Measurement: histone DNA-binding by ChIP-seq

Genes (125):
ACAD8, ACRV1, ADRA1B, AGER, AKR7A2P1, ALKBH6, ANKFN1, ANKRD16, B4GALT2, CD300E, CD5L, CEBPZ, CFAP251, CGNL1, CGRRF1, CHEK1, CIB1, CLEC16A, DCSTAMP, DDX24, DST, EFCAB12, ENDOU, FBH1, FHDC1,
GATC, GCNT3, GDAP1L1, GDPGP1, GJC3, GLTP, GPR183, GTF2A2, HECTD3, HMOX1, IFI27L1, IL12B, KRT8, LINC00312, LOC100128531, LOC100129046, LOC100130880, LOC641367, MANBAL, MIF, MIR106B, MIR1182, MIR1231, MIR1262, MIR1827,
MIR196A1, MIR2278, MIR25, MIR299, MIR30C1, MIR3145, MIR411, MIR4468, MIR4517, MIR4654, MIR4794, MIR5047, MIR93, MIRLET7D, MMAB, NBPF10, NCKIPSD, NFKBIA, OR5P3, OVCA2, PARVB, PIGR, PNMA1, PRSS1, PRSS2,
RAB5B, RNF32, RNF32-DT, RPH3A, SCARNA1, SCARNA12, SH3PXD2B, SLC4A5, SNORA12, SNORA33, SNORA54, SNORA55, SNORA72, SNORA74B, SNORD103A, SNORD116-10, SNORD11B, SNORD124, SNORD126, SNORD15B, SNORD16, SNORD22, SNORD31, SNORD42A, SNORD47,
SNORD4B, SNORD52, SNORD59B, SNORD65, SNORD81, SNORD83B, SNORD88A, SNORD88B, SNORD97, SNORD99, SPATA31G1, STX18, SULT1C2, TAS2R5, THYN1, TMEM14A, TRIAP1, TRMT11, TSPAN3, TUBGCP2, VTRNA2-1, ZBTB39, ZNF195, ZNF663P, ZSCAN12P1
